# RNA polymerase I complex

Organism: Macaca mulatta
Source: Gene Ontology annotations
Aspect: cellular component
Evidence codes: IBA biological aspect of ancestor; IEA electronic annotation

RNA polymerase I, one of three nuclear DNA-directed RNA polymerases found in all eukaryotes, is a multisubunit complex; typically it produces rRNAs. Two large subunits comprise the most conserved portion including the catalytic site and share similarity with other eukaryotic and bacterial multisubunit RNA polymerases. The remainder of the complex is composed of smaller subunits (generally ten or more), some of which are also found in RNA polymerase III and others of which are also found in RNA polymerases II and III. Although the core is competent to mediate ribonucleic acid synthesis, it requires additional factors to select the appropriate template.

Genes annotated directly: part of, IEA; IBA (4):
POLR1B, POLR1H, POLR2F, POLR2H

Genes annotated directly: part of, IBA; IEA (6):
POLR1G, POLR1E, POLR2E, POLR1F, POLR1C, POLR1A

Identifier: GO:0005736
Synonyms: DNA-directed RNA polymerase I complex
Parent terms: is a DNA-directed RNA polymerase complex; is a nuclear protein-containing complex; part of nucleolus
